Trismus
Homo sapiens, Harmonizome dataset DisGeNET Gene-Disease Associations

Limitation in the ability to open the mouth. (Human Phenotype Ontology, HP_0000211)

Link: https://www.disgenet.org/browser/0/1/0/C0041105
Set type: disease
Association: gene-disease associations curated from genetic association studies
Measurement: genetic association by data aggregation from genome-wide association and other genetic association studies

Genes (18):
- MYH8 (myosin heavy chain 8)
- BCHE (butyrylcholinesterase)
- PHGDH (phosphoglycerate dehydrogenase)
- SF3B4 (splicing factor 3b subunit 4)
- IRF2BPL (interferon regulatory factor 2 binding protein like)
- PSAT1 (phosphoserine aminotransferase 1)
- CRLF1 (cytokine receptor like factor 1)
- MYMK (myomaker, myoblast fusion factor)
- LIFR (LIF receptor subunit alpha)
- PNKD (PNKD metallo-beta-lactamase domain containing)
- CYP2C8 (cytochrome P450 family 2 subfamily C member 8)
- TGFB1 (transforming growth factor beta 1)
- GBA1 (glucosylceramidase beta 1)
- HSPG2 (heparan sulfate proteoglycan 2)
- EDNRA (endothelin receptor type A)
- PRRT2 (proline rich transmembrane protein 2)
- TPM2 (tropomyosin 2)
- SLC25A42 (solute carrier family 25 member 42)
